GO term: translational termination
Species: Mus musculus
Database: Gene Ontology annotations
Description: The process resulting in the release of a polypeptide chain from the ribosome, usually in response to a termination codon (UAA, UAG, or UGA in the universal genetic code).
Identifier: GO:0006415
Synonyms: translation termination; translational complex disassembly
Parent terms: is a protein-containing complex disassembly; part of translation
Child terms with annotated genes: cytoplasmic translational termination (1); mitochondrial translational termination (4)
Aspect: biological process
Evidence codes: IBA biological aspect of ancestor; IEA electronic annotation; ISO sequence orthology; ISS sequence or structural similarity

Genes annotated directly (7):
- Hemk1 (HemK methyltransferase family member 1): involved in, IBA
- Gspt2 (G1 to S phase transition 2): involved in, IBA; IEA; ISS; ISO
- Abce1 (ATP-binding cassette, sub-family E member 1): involved in, IBA; IEA; ISO
- Rnf25 (ring finger protein 25): acts upstream of or within, ISO
- Rnf14 (ring finger protein 14): acts upstream of or within, ISO
- Gspt1 (G1 to S phase transition 1): acts upstream of or within, ISO | involved in, IBA; IEA; ISO
- Etf1 (eukaryotic translation termination factor 1): acts upstream of or within, ISO | involved in, IEA; ISS; ISO

Genes annotated directly: involved in, IEA (4):
- Mrpl58 (mitochondrial ribosomal protein L58)
- Mtrf1 (mitochondrial translational release factor 1)
- Mtrf1l (mitochondrial translational release factor 1-like)
- Mtrfr (mitochondrial translation release factor in rescue)

Complexes and other annotated entities (1):
- ERF1-ERF3 translation release factor complex, Gspt2 variant: involved in, ISS

Further genes annotated to more specific terms (1):
- Mrrf (mitochondrial ribosome recycling factor)
